Organism: Caenorhabditis elegans
Source: Gene Ontology annotations
Aspect: biological process
Evidence codes: IEA electronic annotation; IMP mutant phenotype

Genes annotated directly (7):
- alx-1 (Apoptosis-linked gene 2-interacting protein X 1): involved in, IMP PMID:16236769
- cima-1 (Major facilitator superfamily (MFS) profile domain-containing protein): involved in, IMP (has input egl-15) PMID:23870123
- rpn-1 (26S proteasome non-ATPase regulatory subunit 2): involved in, IEA
- rpn-2 (26S proteasome non-ATPase regulatory subunit 1): involved in, IEA
- rpn-3 (26S proteasome non-ATPase regulatory subunit 3): involved in, IEA
- sur-2 (Mediator of RNA polymerase II transcription subunit 23): involved in, IMP PMID:16236769
- wwp-1 (E3 ubiquitin-protein ligase wwp-1): involved in, IMP PMID:16236769

Further genes annotated to more specific terms (54):
psme-3, zyg-11, timp-1, nipi-3, mpk-1, K09C6.2, mbk-2, fzr-1, F59E12.6, kin-19, gei-17, ctsa-4.1, cdc-48.1, cdk-1, ubxn-2, kin-20, ubxn-1, acs-19, ubh-4, C28A5.6, atx-3, bed-2, eor-1, R06F6.8, sma-6,
Y59C2A.2, K09C6.8, gskl-1, ufd-2, lin-23, cdc-7, pry-1, let-23, usp-14, daf-2, daf-16, swah-1, ctsa-3.1, R08E3.3, ctsa-4.2, ZC13.1, gsk-3, C44H4.6, wdr-20, cri-2, K09C6.7, fzy-1, cni-1, sft-4, sma-4,
hecd-1, Y54G2A.18, F46H5.2, ubxn-3

GO term: regulation of protein catabolic process
Any process that modulates the frequency, rate or extent of the chemical reactions and pathways resulting in the breakdown of a protein by the destruction of the native, active configuration, with or without the hydrolysis of peptide bonds.
Identifier: GO:0042176
Synonyms: regulation of cellular protein breakdown; regulation of cellular protein catabolic process; regulation of cellular protein catabolism; regulation of cellular protein degradation; regulation of protein breakdown; regulation of protein catabolism
Parent terms: is a regulation of catabolic process; is a regulation of protein metabolic process
Regulates: regulates protein catabolic process
Child terms with annotated genes: negative regulation of protein catabolic process (13); positive regulation of protein catabolic process (40); regulation of membrane protein ectodomain proteolysis (2); regulation of proteasomal protein catabolic process (38); regulation of chaperone-mediated autophagy (3); regulation of ubiquitin-dependent protein catabolic process (33)
